microRNA set: B cell adhesion (GO:0097323)
Species: Homo sapiens
Database: miEAA, GO Annotations indirect mature

microRNAs (50):
- hsa-miR-6849-3p
- hsa-miR-6893-5p
- hsa-miR-2114-3p
- hsa-miR-3662
- hsa-miR-556-5p
- hsa-miR-4252
- hsa-miR-34b-3p
- hsa-miR-766-3p
- hsa-miR-548g-5p
- hsa-miR-3188
- hsa-miR-302b-5p
- hsa-miR-485-5p
- hsa-miR-4316
- hsa-miR-665
- hsa-miR-6501-3p
- hsa-miR-302d-5p
- hsa-miR-4649-3p
- hsa-miR-2467-5p
- hsa-miR-451b
- hsa-miR-3667-5p
- hsa-miR-6512-3p
- hsa-miR-7703
- hsa-miR-6500-3p
- hsa-miR-596
- hsa-miR-508-5p
- hsa-miR-6884-5p
- hsa-miR-548f-5p
- hsa-miR-548aj-5p
- hsa-miR-4696
- hsa-miR-1468-3p
- hsa-miR-4636
- hsa-miR-548x-5p
- hsa-miR-940
- hsa-miR-1252-3p
- hsa-miR-3975
- hsa-miR-4768-3p
- hsa-miR-6808-5p
- hsa-miR-4722-5p
- hsa-miR-4698
- hsa-miR-495-5p
- hsa-miR-4478
- hsa-miR-3670
- hsa-miR-1827
- hsa-miR-7160-5p
- hsa-miR-4793-3p
- hsa-miR-548aw
- hsa-miR-6823-3p
- hsa-miR-3614-5p
- hsa-miR-6720-5p
- hsa-miR-3929
